increased circulating phospholipid level
Mus musculus, Mouse Genome Informatics, Mammalian Phenotype annotations of single-gene genotypes

greater concentration in the blood of the fat derivatives in which one fatty acid has been replaced by a phosphate group

Identifier: MP:0003980
Parent terms: is a abnormal circulating phospholipid level; is a increased lipid level

Genes whose perturbation gives this phenotype (9):
- Ces1g (carboxylesterase 1G): Ces1g<tm1Reli>/Ces1g<tm1Reli> PMID:22806626
- Lpl (lipoprotein lipase): Lpl<tm1Sem>/Lpl<tm1Sem> PMID:7759497; Lpl<tm1Sem>/Lpl<+> PMID:7759497
- Acot12 (acyl-CoA thioesterase 12): Acot12<em1Holi>/Acot12<em1Holi> PMID:37150501
- Osbpl8 (oxysterol binding protein-like 8): Osbpl8<Gt(DD0748)Wtsi>/Osbpl8<Gt(DD0748)Wtsi> PMID:23554939
- Scarb1 (scavenger receptor class B, member 1): Scarb1<Hlb398>/Scarb1<Hlb398> PMID:19654867
- Lipg (lipase G, endothelial type): Lipg<tm1Chan>/Lipg<tm1Chan> PMID:12601178; Lipg<tm1Tq>/Lipg<tm1Tq> PMID:12569160; Lipg<tm1Tq>/Lipg<+> PMID:12569160; 1 more
- Nr1h4 (nuclear receptor subfamily 1, group H, member 4): Nr1h4<tm1Gonz>/Nr1h4<tm1Gonz> PMID:11030617
- Apoe (apolipoprotein E): Apoe<tm1Unc>/Apoe<tm1Unc> PMID:11893779
- Dhtkd1 (dehydrogenase E1 and transketolase domain containing 1): Dhtkd1<tm1Mmgu>/Dhtkd1<tm1Mmgu> PMID:32169121
